Organism: Homo sapiens
Source: Human Protein Atlas

Genes (33):
- IL31RA (interleukin 31 receptor A)
- APOE (apolipoprotein E)
- PRNP (prion protein (Kanno blood group))
- TTR (transthyretin)
- CST3 (cystatin C)
- LYZ (lysozyme)
- ADAM10 (ADAM metallopeptidase domain 10)
- PSEN1 (presenilin 1)
- MT-ND1 (mitochondrially encoded NADH dehydrogenase 1)
- PPP5C (protein phosphatase 5 catalytic subunit)
- ITM2B (integral membrane protein 2B)
- SAA2 (serum amyloid A2)
- UNC5C (unc-5 netrin receptor C)
- PSEN2 (presenilin 2)
- APP (amyloid beta precursor protein)
- FGA (fibrinogen alpha chain)
- OSMR (oncostatin M receptor)
- APOA1 (apolipoprotein A1)
- GSN (gelsolin)
- B2M (beta-2-microglobulin)
- GPNMB (glycoprotein nmb)
- TNFRSF1A (TNF receptor superfamily member 1A)
- TM2D3 (TM2 domain containing 3)
- DBN1 (drebrin 1)
- TREM2 (triggering receptor expressed on myeloid cells 2)
- TACSTD2 (tumor associated calcium signal transducer 2)
- ABCA7 (ATP binding cassette subfamily A member 7)
- SAA1 (serum amyloid A1)
- MEFV (MEFV innate immunity regulator, pyrin)
- MT-ND2 (mitochondrially encoded NADH dehydrogenase 2)
- SORL1 (sortilin related receptor 1)
- TGFBI (transforming growth factor beta induced)
- APOA4 (apolipoprotein A4)

Gene class: Amyloidosis
